Organism: Mus musculus
Source: Enrichr library KOMP2 Mouse Phenotypes 2022
Set type: genes associated with a phenotype
Resource: https://www.mousephenotype.org/

Genes (11):
Cdc45 Cdh13 Clcnkb Dhx15 Dnajc5b Pcdh18 Ppp2r5c Rnf10 Setd3 Ube4a Usp35

Gene list: Shortened QT Interval (MP:0003900)
